Organism: Gallus gallus
Source: Gene Ontology annotations
Aspect: biological process
Evidence codes: IBA biological aspect of ancestor; IEA electronic annotation; ISS sequence or structural similarity

Genes annotated directly (4):
- FNIP1 (folliculin interacting protein 1): involved in, ISS
- LAMTOR3 (late endosomal/lysosomal adaptor, MAPK and MTOR activator 3): involved in, IBA; IEA; ISS
- WDR24 (WD repeat domain 24): involved in, IBA; IEA; ISS
- WDR59 (WD repeat domain 59): involved in, IBA; IEA; ISS

Genes annotated directly: involved in, IBA (4):
GPR137C USP6 IFT27 WAC

Genes annotated directly: involved in, IEA (23):
- ATP6V0C (ATPase H+ transporting V0 subunit c)
- ATP6V0D1 (ATPase H+ transporting V0 subunit d1)
- ATP6V1A (ATPase H+ transporting V1 subunit A)
- ATP6V1D (ATPase H+ transporting V1 subunit D)
- BMT2 (base methyltransferase of 25S rRNA 2 homolog)
- CLEC16A (C-type lectin domain family 16 member A)
- CTNS (cystinosin, lysosomal cystine transporter)
- CUL3 (cullin 3)
- EP300 (E1A binding protein p300)
- FNIP2 (folliculin interacting protein 2)
- GATSL3 (GATS protein like 3)
- GPR155 (G protein-coupled receptor 155)
- LAMTOR1 (late endosomal/lysosomal adaptor, MAPK and MTOR activator 1)
- LARS (leucyl-tRNA synthetase)
- OGT (O-linked N-acetylglucosamine (GlcNAc) transferase)
- OTUB1 (OTU deubiquitinase, ubiquitin aldehyde binding 1)
- PTK6 (protein tyrosine kinase 6)
- RBX1 (ring-box 1)
- RPS6KB1 (ribosomal protein S6 kinase B1)
- RRAGC (Ras related GTP binding C)
- SESN2 (sestrin 2)
- SRC (SRC proto-oncogene, non-receptor tyrosine kinase)
- USP4 (ubiquitin specific peptidase 4)

Genes annotated directly: involved in, IBA; IEA (8):
SEH1L, KLHL22, FLCN, STAMBPL1, MIOS, PIM1, GPR137B, RRAGD

GO term: positive regulation of TORC1 signaling
Any process that activates or increases the frequency, rate or extent of TORC1 signaling.
Identifier: GO:1904263
Synonyms: positive regulation of TORC1 signal transduction; up regulation of TORC1 signal transduction; up regulation of TORC1 signaling; up-regulation of TORC1 signal transduction; up-regulation of TORC1 signaling; upregulation of TORC1 signal transduction
Parent terms: is a positive regulation of TOR signaling; is a regulation of TORC1 signaling
Regulates: positively regulates TORC1 signaling
